Organism: Homo sapiens
Source: Harmonizome dataset GAD Gene-Disease Associations
Set type: disease
Association: gene-disease associations curated from genetic association studies
Measurement: genetic association by data aggregation from genome-wide association and other genetic association studies

Genes (7):
BCCIP, CDKN2A, CDKN2B, CLPTM1L, KLF14, KRT5, TERT

Gene list: carcinoma, basal cell; carcinoma, squamous cell; coronary artery disease; melanoma; skin neoplasms
disease cluster belonging to disease group cancer (Genetic Association Database)
